# PMC3840254 F8

Organism: Homo sapiens
Source: Enrichr library PFOCR Pathways 2023
Set type: genes read from a pathway figure of a published paper
Resource: https://pfocr.wikipathways.org/

Genes (9):
- MMP1 (matrix metallopeptidase 1)
- MMP1A
- MTOR (mechanistic target of rapamycin kinase)
- NOX4 (NADPH oxidase 4)
- ROS1 (ROS proto-oncogene 1, receptor tyrosine kinase)
- SIRT1 (sirtuin 1)
- TGFB1 (transforming growth factor beta 1)
- TSC2 (TSC complex subunit 2)
- UCP2 (uncoupling protein 2)

Study: PMC3840254
